GO term: L-ornithine transmembrane transporter activity
Species: Dictyostelium discoideum
Database: Gene Ontology annotations
Description: Enables the transfer of L-ornithine from one side of a membrane to the other. L-ornithine is 2,5-diaminopentanoic acid.
Identifier: GO:0000064
Parent terms: is a L-amino acid transmembrane transporter activity
Aspect: molecular function
Evidence codes: IBA biological aspect of ancestor

Genes annotated directly: enables, IBA (4):
- mcfD (mitochondrial substrate carrier family protein)
- mcfL (mitochondrial substrate carrier family protein)
- mcfS (mitochondrial substrate carrier family protein)
- mcfY (mitochondrial substrate carrier family protein)
